Compound: nefazodone
Species: Homo sapiens
Database: DrugCentral

Targets (13):
- SLC6A3 (solute carrier family 6 member 3): pKd 6.444; transporter
- ADRA1A (adrenoceptor alpha 1A): pKi 7.789; gpcr
- SLC6A4 (solute carrier family 6 member 4): inhibitor; mechanism of action; pKd 6.699; transporter
- ABCB11 (ATP binding cassette subfamily B member 11): pIC50 5.38; transporter
- HRH1 (histamine receptor H1): pKi 6.432; gpcr
- HTR2C (5-hydroxytryptamine receptor 2C): pKi 7.143; gpcr
- SLC6A2 (solute carrier family 6 member 2): inhibitor; mechanism of action; pKd 6.444; transporter
- CYP3A4 (cytochrome P450 family 3 subfamily A member 4): inhibitor; pKi 6; enzyme
- ADRA2B (adrenoceptor alpha 2B): pKi 6.635; gpcr
- ACHE (acetylcholinesterase (Yt blood group)): pIC50 5.98; enzyme
- HTR2A (5-hydroxytryptamine receptor 2A): antagonist; mechanism of action; pKi 8; gpcr
- DRD2 (dopamine receptor D2): pKi 6.745; gpcr
- HTR1A (5-hydroxytryptamine receptor 1A): pKi 7.097; gpcr
